cellular response to polyamine macromolecule
Mus musculus, Gene Ontology annotations

Any process that results in a change in state or activity of a cell (in terms of movement, secretion, enzyme production, gene expression, etc.) as a result of a polyamine macromolecule stimulus.

Identifier: GO:1904584
Synonyms: cellular response to polyamine; cellular response to polyamines
Parent terms: is a cellular response to nitrogen compound; is a response to polyamine macromolecule
Aspect: biological process
Evidence codes: IEA electronic annotation; ISO sequence orthology

Genes annotated directly (2):
- Oaz1 (ornithine decarboxylase antizyme 1): involved in, ISO
- Jund (jun D proto-oncogene, AP-1 transcription factor subunit): involved in, IEA
